# gamma-glutamyl-peptidase activity

Organism: Pseudomonas aeruginosa PAO1
Source: Gene Ontology annotations
Aspect: molecular function
Evidence codes: IBA biological aspect of ancestor

Catalysis of the cleavage of a gamma-linked glutamate bond.

Genes annotated directly (2):
- ggt (gamma-glutamyltranspeptidase): enables, IBA
- PA0361 (gamma-glutamyltranspeptidase): enables, IBA

Identifier: GO:0034722
Parent terms: is a cysteine-type peptidase activity; is a omega peptidase activity
